PMC5323210-oncotarget-07-66003-s003.xlsx-Down CKI1mgVSCtrl 24hr-Gene ID
Homo sapiens, Enrichr library Rummagene signatures

Study: PMC5323210
Set type: gene sets mined from supplementary tables of open-access papers
Resource: https://rummagene.com/

Labelled down (58):
ABAT, AKAP1, ATF5, B4GALT1, BMPER, CBFA2T3, CCND1, CHD5, COL12A1, DOCK8, EP300, FEN1, GFRA1, GFRA2, GREB1, IL20, ISM1, JPH1, KCNH1, LONRF2, MAOB, MAPK4, MAST4, MCM3, MCM7,
MED13L, MGP, MKI67, NAV2, NHSL1, NOP56, NTRK2, OAS3, PDZK1, PDZK1P1, PLXNA4, PMEPA1, PRDM11, PRSS23, PTGES, RET, RNF144B, RRM2, SEMA3B, SLC5A8, SLC8A1, SPEN, SYNPO2, SYTL5, TCTN3,
THBS1, THSD4, TICRR, TIMP3, TYMS, VGF, WIPF1, ZFP36L2
